Pathway: insulin responsive facilitative sugar transporter mediated glucose transport pathway
Species: Mus musculus
Database: Rat Genome Database Pathway Ontology annotations
Description: The GLUT family contains 14 members in mammals which can be grouped into 3 classes based on sequence similarities. The members of group I (best characterized) and of group III transporters facilitate glucose transport. Of the three members of group I, Slc2a4 (Glut4), is involved in insulin-mediated uptake of glucose in the heart, skeletal muscle and adipose tissue. The response - central to glucose homeostasis - brings together several signaling and trafficking events.
Identifier: PW:0000639
Parent terms: is a facilitative sugar transporter mediated glucose transport pathway
Child terms with annotated genes: altered insulin responsive facilitative sugar transporter mediated glucose transport pathway (2)
Evidence codes: ISO sequence orthology; TAS traceable author statement

Genes annotated directly (54):
- Actr2 (actin related protein 2): ISO PMID:20739464
- Actr3 (ARP3 actin-related protein 3): ISO PMID:20739464
- Akt1 (Akt serine/threonine kinase 1): ISO from PID; ISO PMID:11311245
- Akt2 (Akt serine/threonine kinase 2): ISO from PID; ISO PMID:11311245; ISO PMID:17629673; 1 more
- Arpc1a (actin related protein 2/3 complex, subunit 1A): ISO PMID:20739464
- Arpc1b (actin related protein 2/3 complex, subunit 1B): ISO PMID:20739464
- Arpc2 (actin related protein 2/3 complex, subunit 2): ISO PMID:20739464
- Arpc3 (actin related protein 2/3 complex, subunit 3): ISO PMID:20739464
- Arpc4 (actin related protein 2/3 complex, subunit 4): ISO PMID:20739464
- Arpc5 (actin related protein 2/3 complex, subunit 5): ISO PMID:20739464
- Baiap2 (brain-specific angiogenesis inhibitor 1-associated protein 2): ISO PMID:24613967
- Cbl (Cbl proto-oncogene): ISO PMID:24613967
- Cfl1 (cofilin 1, non-muscle): ISO PMID:20739464
- Crk (Crk proto-oncogene, adaptor protein): ISO PMID:24613967
- Cyfip1 (cytoplasmic FMR1 interacting protein 1): ISO PMID:24613967
- Dennd1c (DENN domain containing 1C): ISO PMID:24598362
- Dennd4a (DENN domain containing 4A): ISO PMID:24598362
- Dennd4b (DENN domain containing 4B): ISO PMID:24598362
- Dennd4c (DENN domain containing 4C): ISO PMID:24598362
- Iqgap1 (IQ motif containing GTPase activating protein 1): ISO PMID:24613967
- Kif3a (kinesin family member 3A): ISO PMID:24613967
- Kif5b (kinesin family member 5B): ISO PMID:24613967
- Limk1 (LIM domain kinase 1): ISO PMID:20739464
- Lnpep (leucyl/cystinyl aminopeptidase): ISO from PID; ISO PMID:16967782; ISO PMID:17717074
- Myo1c (myosin IC): ISO PMID:24613967
- Myo5a (myosin VA): ISO PMID:18570632; ISO PMID:24613967
- Myo5b (myosin VB): ISO PMID:24613967
- Pak1 (p21 (RAC1) activated kinase 1): ISO PMID:24613967
- Plekhg4 (pleckstrin homology and RhoGEF domain containing G4): ISO PMID:24613967
- Prex1 (phosphatidylinositol-3,4,5-trisphosphate-dependent Rac exchange factor 1): ISO PMID:24613967
- Rab10 (RAB10, member RAS oncogene family): TAS PMID:24598362; ISO PMID:17629673; ISO PMID:17717074; 1 more
- Rab11a (RAB11A, member RAS oncogene family): ISO PMID:17629673; ISO PMID:18570632
- Rab13 (RAB13, member RAS oncogene family): ISO PMID:24598362
- Rab14 (RAB14, member RAS oncogene family): ISO PMID:17629673; ISO PMID:17717074; ISO PMID:18570632; 1 more
- Rab2a (RAB2A, member RAS oncogene family): ISO PMID:17629673; ISO PMID:17717074; ISO PMID:18570632
- Rab3ip (RAB3A interacting protein): ISO PMID:24598362
- Rab4a (RAB4A, member RAS oncogene family): ISO PMID:17629673; ISO PMID:18570632; ISO PMID:8013658
- Rab5a (RAB5A, member RAS oncogene family): ISO PMID:17629673
- Rab8a (RAB8A, member RAS oncogene family): ISO PMID:17629673; ISO PMID:17717074; ISO PMID:18570632; 1 more
- Rab8b (RAB8B, member RAS oncogene family): ISO PMID:18570632
- Rac1 (Rac family small GTPase 1): ISO PMID:24613967
- Rapgef1 (Rap guanine nucleotide exchange factor (GEF) 1): ISO PMID:24613967
- Rhoq (ras homolog family member Q): ISO from PID; ISO PMID:24613967
- Slc2a4 (solute carrier family 2 (facilitated glucose transporter), member 4): ISO from PID; ISO PMID:17629673; ISO PMID:17717074; 3 more
- Snap23 (synaptosomal-associated protein 23): ISO PMID:17717074; ISO PMID:18570632
- Sorbs1 (sorbin and SH3 domain containing 1): ISO PMID:24613967
- Ssh1 (slingshot protein phosphatase 1): ISO PMID:20739464
- Stx4a (syntaxin 4A (placental)): ISO from PID; ISO PMID:17717074; ISO PMID:18570632
- Stxbp3 (syntaxin binding protein 3): ISO PMID:17717074; ISO PMID:18570632
- Stxbp4 (syntaxin binding protein 4): ISO from PID; ISO PMID:17629673
- Tbc1d1 (TBC1 domain family, member 1): ISO PMID:24598362
- Tbc1d4 (TBC1 domain family, member 4): ISO from PID; ISO PMID:17717074; ISO PMID:18570632
- Tiam1 (T cell lymphoma invasion and metastasis 1): ISO PMID:24613967
- Vamp2 (vesicle-associated membrane protein 2): ISO from PID; ISO PMID:17717074; ISO PMID:18570632

Genes annotated directly: ISO from PID (20):
- a (nonagouti)
- Calm1 (calmodulin 1)
- Calm2 (calmodulin 2)
- Calm3 (calmodulin 3)
- Gsk3b (glycogen synthase kinase 3 beta)
- Gys1 (glycogen synthase 1, muscle)
- Ins2 (insulin II)
- Insr (insulin receptor)
- Ppp1cc (protein phosphatase 1 catalytic subunit gamma)
- Ppp1r3a (protein phosphatase 1, regulatory subunit 3A)
- Prkci (protein kinase C, iota)
- Prkcz (protein kinase C, zeta)
- Sfn (stratifin)
- Trip10 (thyroid hormone receptor interactor 10)
- Ywhab (tyrosine 3-monooxygenase/tryptophan 5-monooxygenase activation protein, beta polypeptide)
- Ywhae (tyrosine 3-monooxygenase/tryptophan 5-monooxygenase activation protein, epsilon polypeptide)
- Ywhag (tyrosine 3-monooxygenase/tryptophan 5-monooxygenase activation protein, gamma polypeptide)
- Ywhah (tyrosine 3-monooxygenase/tryptophan 5-monooxygenase activation protein, eta polypeptide)
- Ywhaq (tyrosine 3-monooxygenase/tryptophan 5-monooxygenase activation protein theta)
- Ywhaz (tyrosine 3-monooxygenase/tryptophan 5-monooxygenase activation protein, zeta polypeptide)
